Organism: Homo sapiens
Source: DSigDB
Evidence: PubChem bioassay activity

Targets (11):
- TP53 (tumor protein p53): Potency 5.0119 uM
- HPGD (15-hydroxyprostaglandin dehydrogenase): Potency 11.2202 uM
- THRB (thyroid hormone receptor beta): Potency 25.1189 uM; Potency 44.6684 uM
- USP2 (ubiquitin specific peptidase 2): Potency 3.9811 uM
- MAPK1 (mitogen-activated protein kinase 1): Potency 3.1623 uM; Potency 7.9433 uM; Potency 10.0 uM
- TDP1 (tyrosyl-DNA phosphodiesterase 1): Potency 10.3225 uM
- USP1 (ubiquitin specific peptidase 1): Potency 79.4328 uM
- CYP3A4 (cytochrome P450 family 3 subfamily A member 4): Potency 6.3096 uM
- POLK (DNA polymerase kappa): Potency 2.8184 uM
- MAPT (microtubule associated protein tau): Potency 1.4125 uM; Potency 12.5893 uM
- ALOX15 (arachidonate 15-lipoxygenase): Potency 0.2512 uM

Compound: quinalizarin
